# ZSCAN2 (zinc finger and SCAN domain containing 2)

Organism: Homo sapiens
Source: ChEA3 tissue library, prostate
Content: genes co-expressed with the factor in samples of this tissue

Co-expressed genes (300):
TBC1D24, TBC1D16, RAB11FIP4, BRF1, LRRC27, CARNS1, SPATA7, CATSPER2P1, GRTP1, ZBTB42, ARRB1, SNX19, PTGR2, KCNJ11, ERBB3, KRABD2, MTFMT, NUDT4B, NUDT4P2, CIPC, GOSR1, TLE3, IFT140, LA16C-431H6.6, PHETA1,
AGO1, PGPEP1, SLC25A45, RP11-5N19.3, SFXN2, TECTA, AC011330.5, AP3S2, CCDC88C, SLC35E1P1, ZNF610, SRCIN1, AACS, ADCK1, ZNF740, MAPK8IP1, OAZ2, FOXA1, DEPDC4, SPTBN2, PPM1H, ZNF75BP, DNAL1, RP11-235E17.2, VPS37C,
MCF2L, USP22, ZNF682, GABRB3, CD163L1, RNF113B, DNAH10, SESN3, PHB1P13, HMGB3P4, VASH2, VWA2, CTB-134H23.3, MEX3B, TEX22, WASF3, ZNF609, MS4A4E, RP11-436M15.1, MIA3, CLYBL, EFCAB11, YPEL1, TBC1D30, MTARC1,
HTR7P1, MARCKSL1, HMGB1P14, COQ6, RP11-408I18.9, AC006449.1, AC006449.2, GALK2, RP4-816N1.8, KIAA0319L, OR6L2P, CCT6B, FRY, C11orf65, NANOGP4, RNASE10, GTF3C1, WWP2, GFOD2, AC124312.1, KCNRG, CCDC85C, KATNIP, TRPV1, TTLL13,
WDR73, SPECC1L, SUFU, RPS20P33, NUMA1, IFT88, FAN1, TAS2R31, GOLGA3, MICU1, SECISBP2L, RP11-210N13.1, FAM53B, SPRYD4, C14orf132, ZNF780A, KIAA1958, CDON, ZNF627, TYRO3P, SOCS7, MAGIX, POM121L13P, ZNF675, FAM168A,
ZNF320, TAS2R19, EIF4B, PCSK6, RPAIN, MAP2K6, SIX6, RAB36, EID2B, AC004754.3, SACK1F, ZNF260, ETFBKMT, ARF1P2, OTUD7A, DNAJC14, FRAT2, KDM2B, ALDH6A1, CARD14, UMOD, DNAH9, ZNF786, PCNPP1, RP11-295B17.6,
ZNF778, GRAMD4P7, HID1, ASB9P1, ZIC5, CES3, MGRN1, HYKK, ZNF543, LIG3, LRRTM4, ZFP30, KLHL26, SIRT5, APH1B, ULK2, HERC2P4, SLC35E2B, DAGLA, HSP90AB4P, TMEM116, ZNF268, RPL21P5, SALL4P7, PODXL2,
DBP, THOC5, DDX6, PAAF1, FRMPD1, RP11-673D15.8, PTPRS, GPR12, UBE2CP1, CDH12, ANGEL1, RP11-1006G14.5, RP11-142C4.4, IBA57, DMXL2, CTAGE3P, ZNF213, SETDB2, SUOX, ZNF843, ZNF821, ZBED4, TANC1, SARM1, IGSF9B,
MAP2K5, RPL7AP2, TFAP4, GLYATL2, ACADSB, RP11-162G10.1, DHRS4L1, DNAAF8, TESMIN, DIP2C, RBM17P4, MAFB, ACACA, FLJ42102, RP11-407N8.4, RP11-295D4.7, ZNF669, ZNF429, ZNF544, BKGD, RPL32P26, TAFA2, ANK3, SPG11, ZNF606,
CHRNB4, RP11-17E4.1, DTWD2, ANKRD20A8P, TMEM134, RP11-562A8.1, RP11-69H7.4, BCL9, MED17, HERC2P3, RP11-956A19.1, CCDC57, TMEM135, SNURF, RABEP2, SEPTIN1, MARCHF8, RP11-433P17.1, RHEBP2, DCAF11, GPR26, RP11-263K4.1, CYB5A, CHMP4BP1, NOXRED1,
AFMID, RP11-793H13.12, ESCO1, LRRC10B, ZNF500, VASN, GLYATL1P4, AP000925.2, RP11-566K19.11, RP11-212D19.5, AGPAT3, IFT81, RP3-499B10.3, RP11-330L19.2, FSCN2, RP11-340C20.3, RP11-211A18.2, RCN2, KLHL25, ZNF490, ANO2, QRICH2, MAPT, ACTL10, CTD-2540L5.9,
RP11-361M10.3, CLN3, FOLH1, CLK3, ZNF850, NEU3, KLF17P1, GOLGA2P6, MTND5P33, SLC22A11, PABIR3, KRTAP5-1, FOXO3B, RP11-566K19.8, SEC23IP, HNRNPA1P45, MTCO1P1, POLN, ZNF714, RP11-567O18.1, HERC2, KNOP1P2, LYPD8, PPP2R5C, CYCSP2
